# vesicle cargo loading (GO:0035459)

Organism: Homo sapiens
Source: miEAA, GO Annotations indirect mature

microRNAs (216):
hsa-let-7f-2-3p, hsa-miR-1-3p, hsa-miR-1184, hsa-miR-1185-1-3p, hsa-miR-1185-2-3p, hsa-miR-1205, hsa-miR-1236-3p, hsa-miR-124-3p, hsa-miR-127-5p, hsa-miR-1273h-5p, hsa-miR-1284, hsa-miR-1288-5p, hsa-miR-1301-3p, hsa-miR-130a-3p, hsa-miR-130b-3p, hsa-miR-140-3p, hsa-miR-1468-3p, hsa-miR-149-3p, hsa-miR-155-3p, hsa-miR-155-5p, hsa-miR-17-3p, hsa-miR-17-5p, hsa-miR-1827, hsa-miR-186-5p, hsa-miR-1910-3p,
hsa-miR-192-5p, hsa-miR-193b-3p, hsa-miR-19a-3p, hsa-miR-19b-3p, hsa-miR-200b-3p, hsa-miR-200c-3p, hsa-miR-203a-3p, hsa-miR-205-5p, hsa-miR-208a-5p, hsa-miR-208b-5p, hsa-miR-215-5p, hsa-miR-219a-1-3p, hsa-miR-219a-2-3p, hsa-miR-219b-3p, hsa-miR-2681-5p, hsa-miR-26b-5p, hsa-miR-301a-3p, hsa-miR-301b-3p, hsa-miR-302a-3p, hsa-miR-302b-3p, hsa-miR-302c-3p, hsa-miR-302d-3p, hsa-miR-302e, hsa-miR-302f, hsa-miR-3064-3p,
hsa-miR-30a-5p, hsa-miR-30b-3p, hsa-miR-30b-5p, hsa-miR-30c-1-3p, hsa-miR-30c-2-3p, hsa-miR-30c-5p, hsa-miR-30d-5p, hsa-miR-30e-5p, hsa-miR-3121-3p, hsa-miR-3122, hsa-miR-3123, hsa-miR-3124-3p, hsa-miR-3125, hsa-miR-3140-3p, hsa-miR-3158-5p, hsa-miR-3163, hsa-miR-3170, hsa-miR-3177-5p, hsa-miR-32-5p, hsa-miR-329-3p, hsa-miR-342-3p, hsa-miR-342-5p, hsa-miR-3613-3p, hsa-miR-3614-5p, hsa-miR-362-3p,
hsa-miR-3650, hsa-miR-3666, hsa-miR-3667-3p, hsa-miR-3685, hsa-miR-3689a-3p, hsa-miR-3689b-3p, hsa-miR-3689c, hsa-miR-3689d, hsa-miR-372-3p, hsa-miR-373-3p, hsa-miR-384, hsa-miR-3913-5p, hsa-miR-3916, hsa-miR-3928-5p, hsa-miR-3929, hsa-miR-3941, hsa-miR-4259, hsa-miR-4268, hsa-miR-429, hsa-miR-4295, hsa-miR-4303, hsa-miR-4330, hsa-miR-4425, hsa-miR-4433a-3p, hsa-miR-4448,
hsa-miR-4452, hsa-miR-4457, hsa-miR-4474-3p, hsa-miR-4478, hsa-miR-4482-3p, hsa-miR-449b-3p, hsa-miR-450a-1-3p, hsa-miR-450b-3p, hsa-miR-4514, hsa-miR-452-5p, hsa-miR-4528, hsa-miR-454-3p, hsa-miR-4649-3p, hsa-miR-4651, hsa-miR-4664-5p, hsa-miR-4668-5p, hsa-miR-4676-3p, hsa-miR-4682, hsa-miR-4692, hsa-miR-4699-3p, hsa-miR-4710, hsa-miR-4713-3p, hsa-miR-4722-5p, hsa-miR-4724-3p, hsa-miR-4728-5p,
hsa-miR-4731-3p, hsa-miR-4760-3p, hsa-miR-4764-5p, hsa-miR-4768-3p, hsa-miR-4786-5p, hsa-miR-4795-3p, hsa-miR-4801, hsa-miR-485-3p, hsa-miR-485-5p, hsa-miR-493-3p, hsa-miR-5007-3p, hsa-miR-5047, hsa-miR-5089-5p, hsa-miR-510-3p, hsa-miR-511-3p, hsa-miR-513c-5p, hsa-miR-514b-5p, hsa-miR-519a-3p, hsa-miR-519b-3p, hsa-miR-519c-3p, hsa-miR-520a-3p, hsa-miR-520b-3p, hsa-miR-520c-3p, hsa-miR-520d-3p, hsa-miR-520e-3p,
hsa-miR-539-3p, hsa-miR-548aj-5p, hsa-miR-548aw, hsa-miR-548f-5p, hsa-miR-548g-5p, hsa-miR-548x-5p, hsa-miR-5571-3p, hsa-miR-5571-5p, hsa-miR-5572, hsa-miR-5680, hsa-miR-5681a, hsa-miR-571, hsa-miR-597-3p, hsa-miR-603, hsa-miR-604, hsa-miR-608, hsa-miR-615-3p, hsa-miR-638, hsa-miR-647, hsa-miR-6500-3p, hsa-miR-6511a-5p, hsa-miR-6513-5p, hsa-miR-665, hsa-miR-6728-5p, hsa-miR-6737-5p,
hsa-miR-6747-5p, hsa-miR-6757-5p, hsa-miR-6762-3p, hsa-miR-6772-3p, hsa-miR-6779-5p, hsa-miR-6780a-5p, hsa-miR-6785-5p, hsa-miR-6788-5p, hsa-miR-6799-5p, hsa-miR-6804-5p, hsa-miR-6806-3p, hsa-miR-6808-5p, hsa-miR-6812-5p, hsa-miR-6819-5p, hsa-miR-6840-3p, hsa-miR-6851-5p, hsa-miR-6855-5p, hsa-miR-6859-5p, hsa-miR-6883-5p, hsa-miR-6884-5p, hsa-miR-6885-3p, hsa-miR-6893-5p, hsa-miR-7-5p, hsa-miR-7106-5p, hsa-miR-7156-3p,
hsa-miR-7159-3p, hsa-miR-7160-5p, hsa-miR-769-3p, hsa-miR-7843-3p, hsa-miR-7847-3p, hsa-miR-7854-3p, hsa-miR-7975, hsa-miR-8485, hsa-miR-887-5p, hsa-miR-889-3p, hsa-miR-892c-3p, hsa-miR-92a-1-5p, hsa-miR-92a-3p, hsa-miR-92b-3p, hsa-miR-940, hsa-miR-98-5p
